GO term: regulation of neuron apoptotic process
Species: Drosophila melanogaster
Database: Gene Ontology annotations
Description: Any process that modulates the occurrence or rate of cell death by apoptotic process in neurons.
Identifier: GO:0043523
Synonyms: regulation of apoptosis of neuronal cells; regulation of apoptosis of neurons; regulation of neuron programmed cell death; regulation of neuronal cell programmed cell death; regulation of programmed cell death of neuronal cells; regulation of programmed cell death, neurons
Parent terms: is a regulation of apoptotic process
Regulates: regulates neuron apoptotic process
Child terms with annotated genes: negative regulation of neuron apoptotic process (22); positive regulation of neuron apoptotic process (10); regulation of motor neuron apoptotic process (1)
Aspect: biological process
Evidence codes: IMP mutant phenotype

Genes annotated directly (2):
- Sec61alpha (Sec61 alpha subunit): involved in, IMP PMID:16243437
- TER94 (Transitional endoplasmic reticulum 94): involved in, IMP PMID:21343367

Further genes annotated to more specific terms (31):
fwe, hpo, spz, Tip60, Dcp-1, futsch, TBPH, mir-277, Drice, Damm, en, Decay, Pink1, Debcl, psidin, RpS3, Dredd, NT1, MAGE, Naam, RpL14, Naa20A, msk, N, Lrrk,
ebi, spz5, Strica, spag, Akt, pix
